Organism: Mus musculus
Source: Alliance of Genome Resources disease annotations
Further genes annotated only to more specific terms: 5886
Evidence codes: IEA electronic annotation

Associated genes (1):
- Cog7 (component of oligomeric golgi complex 7): implicated via orthology, IEA based on COG7 (Hsa)

Disease: genetic disease
A disease that has material basis in genetic variations in the human genome.
Identifier: DOID:630
Synonyms: genetic diseases; Genetic Disorder; genetic disorders; Hereditary Disease; Hereditary Diseases; HEREDITARY DISORDER
Parent terms: is a Congenital, Hereditary, and Neonatal Diseases and Abnormalities
Child terms with annotated genes: desquamative interstitial pneumonia (1); monogenic disease (4466); hereditary lymphedema (12); progressive familial intrahepatic cholestasis (20); chromosomal disease (327); adrenocorticotropic hormone deficiency (1); familial hypertrophic cardiomyopathy (50); polygenic disease (82); Cenani-Lenz syndactyly syndrome (1); advanced sleep phase syndrome 3 (1); frontotemporal dementia and/or amyotrophic lateral sclerosis 3 (1); frontotemporal dementia and/or amyotrophic lateral sclerosis 4 (1); atrial heart septal defect 3 (1); atrial heart septal defect 4 (1); cataract 27 (1); brachydactyly type B1 (1); brachydactyly type E1 (1); brachydactyly type B2 (1); brachydactyly type E2 (1); brachydactyly type A1C (1); brachydactyly type A1D (1); thalassemia (50); primary hypertrophic osteoarthropathy (2); Marfan syndrome (26); Kallmann syndrome (5); inherited metabolic disorder (2384); Nervous System Heredodegenerative Disorders (926); Hereditary Eye Diseases (398); Familial Hemophagocytic Lymphohistiocytoses (4); Laminopathies (20); Hereditary Neoplastic Syndromes (179); Genetic Skin Diseases (599); Dwarfism (146); Congenital Pain Insensitivity (6)
